Organism: Bos taurus
Source: Gene Ontology annotations
Aspect: molecular function
Evidence codes: IBA biological aspect of ancestor; IDA direct assay; IEA electronic annotation; ISS sequence or structural similarity

Genes annotated directly (5):
- POMGNT1 (protein O-linked mannose N-acetylglucosaminyltransferase 1 (beta 1,2-)): enables, IEA; ISS
- EXT2 (exostosin glycosyltransferase 2): contributes to, IEA | enables, IDA PMID:9756849; IBA; IEA
- MGAT4A (alpha-1,3-mannosyl-glycoprotein 4-beta-N-acetylglucosaminyltransferase A): enables, IBA; IEA
- POMGNT2 (protein O-linked mannose N-acetylglucosaminyltransferase 2 (beta 1,4-)): enables, ISS
- MGAT4C (MGAT4 family member C): enables, IBA; IEA

Genes annotated directly: enables, IBA (8):
- GCNT4 (glucosaminyl (N-acetyl) transferase 4)
- EXT1 (exostosin glycosyltransferase 1)
- GCNT2 (glucosaminyl (N-acetyl) transferase 2)
- GCNT3 (glucosaminyl (N-acetyl) transferase 3, mucin type)
- MGAT4E (MGAT4 family member E)
- MGAT4F (MGAT4 family member F)
- EXTL1 (exostosin like glycosyltransferase 1)
- MGAT4D (MGAT4 family member D)

Genes annotated directly: enables, IEA (8):
B3GNT3, B3GNT4, B3GNT6, B3GNT7, HEXA, MGAT1, MGAT4B, MGAT5

Further genes annotated to more specific terms (18):
- A0A3Q1MBJ2
- B3GNT2 (UDP-GlcNAc:betaGal beta-1,3-N-acetylglucosaminyltransferase 2)
- B3GNT5 (UDP-GlcNAc:betaGal beta-1,3-N-acetylglucosaminyltransferase 5)
- B3GNT8 (UDP-GlcNAc:betaGal beta-1,3-N-acetylglucosaminyltransferase 8)
- E1B8W6
- EOGT (EGF domain specific O-linked N-acetylglucosamine transferase)
- EXTL2 (exostosin like glycosyltransferase 2)
- EXTL3 (exostosin like glycosyltransferase 3)
- GCNT1 (glucosaminyl (N-acetyl) transferase 1)
- LFNG (LFNG O-fucosylpeptide 3-beta-N-acetylglucosaminyltransferase)
- LOC107132045
- MFNG (MFNG O-fucosylpeptide 3-beta-N-acetylglucosaminyltransferase)
- MGAT2 (alpha-1,6-mannosyl-glycoprotein 2-beta-N-acetylglucosaminyltransferase)
- MGAT3 (beta-1,4-mannosyl-glycoprotein 4-beta-N-acetylglucosaminyltransferase)
- MGAT5B (alpha-1,6-mannosylglycoprotein 6-beta-N-acetylglucosaminyltransferase B)
- OGT (O-linked N-acetylglucosamine (GlcNAc) transferase)
- PIGA (phosphatidylinositol glycan anchor biosynthesis class A)
- RFNG (RFNG O-fucosylpeptide 3-beta-N-acetylglucosaminyltransferase)

GO term: acetylglucosaminyltransferase activity
Catalysis of the transfer of an N-acetylglucosaminyl residue from UDP-N-acetyl-glucosamine to a sugar.
Identifier: GO:0008375
Synonyms: GlcNAc transferase activity
Parent terms: is a UDP-glycosyltransferase activity; is a hexosyltransferase activity
Child terms with annotated genes: glucuronyl-galactosyl-proteoglycan 4-alpha-N-acetylglucosaminyltransferase activity (2); alpha-1,3-mannosylglycoprotein 2-beta-N-acetylglucosaminyltransferase activity (1); beta-1,3-galactosyl-O-glycosyl-glycoprotein beta-1,6-N-acetylglucosaminyltransferase activity (2); beta-1,4-mannosylglycoprotein 4-beta-N-acetylglucosaminyltransferase activity (1); N-acetylglucosaminyldiphosphodolichol N-acetylglucosaminyltransferase activity (1); N-acetyllactosaminide beta-1,6-N-acetylglucosaminyltransferase activity (2); alpha-1,3-mannosylglycoprotein 4-beta-N-acetylglucosaminyltransferase activity (2); alpha-1,6-mannosylglycoprotein 2-beta-N-acetylglucosaminyltransferase activity (1); N-acetyllactosaminide beta-1,3-N-acetylglucosaminyltransferase activity (4); phosphatidylinositol N-acetylglucosaminyltransferase activity (3); alpha-1,6-mannosylglycoprotein 6-beta-N-acetylglucosaminyltransferase activity (2); O-fucosylpeptide 3-beta-N-acetylglucosaminyltransferase activity (3); beta-1,3-galactosyl-O-glycosyl-glycoprotein beta-1,3-N-acetylglucosaminyltransferase activity (1); acetylgalactosaminyl-O-glycosyl-glycoprotein beta-1,6-N-acetylglucosaminyltransferase activity (1); lactosylceramide 1,3-N-acetyl-beta-D-glucosaminyltransferase activity (1); glucuronosyl-N-acetylglucosaminyl-proteoglycan 4-alpha-N-acetylglucosaminyltransferase activity (3); protein O-acetylglucosaminyltransferase activity (3)
